GO term: nascent polypeptide-associated complex binding
Species: Candida dubliniensis CD36
Database: Gene Ontology annotations
Description: Binding to nascent polypeptide-associated complex, a heterodimeric protein complex that can reversibly bind to ribosomes and is located in direct proximity to newly synthesized polypeptide chains as they emerge from the ribosome.
Identifier: GO:1990593
Synonyms: NAC binding; NACA binding
Parent terms: is a protein-containing complex binding
Aspect: molecular function
Evidence codes: IEA electronic annotation

Genes annotated directly (1):
- CD36_01370 (uncharacterized protein): enables, IEA
